# telencephalon hypoplasia

Organism: Mus musculus
Source: Mouse Genome Informatics, Mammalian Phenotype annotations of single-gene genotypes

decrease in the number of normal cells in normal arrangement in the telencephalon, typically resulting in decreased size

Genes whose perturbation gives this phenotype (9):
- B9d1 (B9 protein domain 1): B9d1<tm1a(EUCOMM)Wtsi>/B9d1<tm1a(EUCOMM)Wtsi> PMID:21763481
- Chmp1a (charged multivesicular body protein 1A): Chmp1a<Gt(XC472)Byg>/Chmp1a<Gt(XC472)Byg> PMID:30044992
- Dmrta2 (doublesex and mab-3 related transcription factor like family A2): Dmrta2<tm1.2Fuma>/Dmrta2<tm1.2Fuma> PMID:23056351
- Id4 (inhibitor of DNA binding 4): Id4<tm1Mais>/Id4<tm1Mais> PMID:15469968
- Intu (inturned planar cell polarity protein): Intu<tm1.2Aliu>/Intu<tm1.2Aliu> PMID:20067783
- Lias (lipoic acid synthetase): Lias<nehe>/Lias<nehe> PMID:20450902
- Mdm4 (MDM4 regulator of p53): Mdm4<Gt(VICTR20)7Lex>/Mdm4<Gt(VICTR20)7Lex> PMID:12101245
- Mycn (Mycn proto-oncogene, bHLH transcription factor): Mycn<tm1Par>/Mycn<tm1Par> PMID:1459449
- Pax6 (paired box 6): Pax6<3Neu>/Pax6<+> PMID:19474196

Identifier: MP:0000785
Synonyms: hypoplastic telencephalon
Parent terms: is a abnormal telencephalon morphology
